# Cataract Microcornea Syndrome

Organism: Rattus norvegicus
Source: Rat Genome Database disease ontology annotations
Evidence codes: ISO sequence orthology

Genes annotated directly (2):
- Gja8 (gap junction protein, alpha 8): ISO from CTD PMID:16604058
- Maf (MAF bZIP transcription factor): ISO PMID:19182255

Identifier: DOID:9003799
Parent terms: is a corneal disease; is a syndrome; is a cataract
